GO term: N-acetylglucosamine metabolic process
Species: Saccharomyces cerevisiae S288C
Database: Gene Ontology annotations
Description: The chemical reactions and pathways involving N-acetylglucosamine. The D isomer is a common structural unit of glycoproteins in plants, bacteria and animals; it is often the terminal sugar of an oligosaccharide group of a glycoprotein.
Identifier: GO:0006044
Synonyms: N-acetylglucosamine metabolism
Parent terms: is a amino sugar metabolic process
Aspect: biological process
Evidence codes: IBA biological aspect of ancestor

Genes annotated directly (1):
- HTC1 (Htc1p): involved in, IBA
